deacylase activity
Mus musculus, Gene Ontology annotations

Catalysis of the reaction: R-CO-X + H2O = R-COOH + HX, hydrolysis of an acyl group or groups from a substrate molecule.

Identifier: GO:0160215
Parent terms: is a catalytic activity
Child terms with annotated genes: aminoacyl-tRNA deacylase activity (13); acyl-CoA hydrolase activity (36); deacetylase activity (50); NAD-dependent protein lysine deacylase activity (7); protein lysine delactylase activity (3)
Aspect: molecular function
Evidence codes: IBA biological aspect of ancestor; IEA electronic annotation; ISO sequence orthology; ISS sequence or structural similarity

Genes annotated directly (1):
- Pgap1 (post-GPI attachment to proteins 1): enables, ISS; IBA; ISO; IEA

Further genes annotated to more specific terms (99):
- Ces2h (carboxylesterase 2H)
- Them4 (thioesterase superfamily member 4)
- Hnf4a (hepatic nuclear factor 4, alpha)
- Ppt2 (palmitoyl-protein thioesterase 2)
- Macrod2 (mono-ADP ribosylhydrolase 2)
- Acot8 (acyl-CoA thioesterase 8)
- Hdac6 (histone deacetylase 6)
- Sirt4 (sirtuin 4)
- Aarsd1 (alanyl-tRNA synthetase domain containing 1)
- Acot5 (acyl-CoA thioesterase 5)
- Ndst3 (N-deacetylase/N-sulfotransferase (heparan glucosaminyl) 3)
- Acot1 (acyl-CoA thioesterase 1)
- Acat3 (acetyl-Coenzyme A acetyltransferase 3)
- Sirt3 (sirtuin 3)
- Pigl (phosphatidylinositol glycan anchor biosynthesis, class L)
- Acnat2 (acyl-coenzyme A amino acid N-acyltransferase 2)
- Mblac2 (metallo-beta-lactamase domain containing 2)
- Lars2 (leucyl-tRNA synthetase, mitochondrial)
- Suds3 (suppressor of defective silencing 3 homolog (S. cerevisiae))
- Oard1 (O-acyl-ADP-ribose deacylase 1)
- Sirt7 (sirtuin 7)
- Pla2g6 (phospholipase A2, group VI)
- Ndst1 (N-deacetylase/N-sulfotransferase (heparan glucosaminyl) 1)
- Ndst2 (N-deacetylase/N-sulfotransferase (heparan glucosaminyl) 2)
- Ces2a (carboxylesterase 2A)
- Ces2c (carboxylesterase 2C)
- Abcd3 (ATP-binding cassette, sub-family D member 3)
- Aars1 (alanyl-tRNA synthetase 1)
- Hdac8 (histone deacetylase 8)
- Acot13 (acyl-CoA thioesterase 13)
- Abcd1 (ATP-binding cassette, sub-family D member 1)
- Acot7 (acyl-CoA thioesterase 7)
- Tars2 (threonyl-tRNA synthetase 2, mitochondrial (putative))
- Acot4 (acyl-CoA thioesterase 4)
- Sirt1 (sirtuin 1)
- Acsbg2 (acyl-CoA synthetase bubblegum family member 2)
- Ydjc (YdjC homolog (bacterial))
- Aadac (arylacetamide deacetylase)
- Sirt6 (sirtuin 6)
- Aars2 (alanyl-tRNA synthetase 2, mitochondrial)
- Abcd2 (ATP-binding cassette, sub-family D member 2)
- Ces1g (carboxylesterase 1G)
- Acaa2 (acetyl-CoA acyltransferase 2)
- Acot11 (acyl-CoA thioesterase 11)
- Ppt1 (palmitoyl-protein thioesterase 1)
- Macrod1 (mono-ADP ribosylhydrolase 1)
- Ces2e (carboxylesterase 2E)
- Them5 (thioesterase superfamily member 5)
- Iars2 (isoleucine-tRNA synthetase 2, mitochondrial)
- Ces1h (carboxylesterase 1H)
- Dtd2 (D-tyrosyl-tRNA deacylase 2)
- Ces2g (carboxylesterase 2G)
- Hdac5 (histone deacetylase 5)
- Hadha (hydroxyacyl-CoA dehydrogenase trifunctional multienzyme complex subunit alpha)
- Ces1b (carboxylesterase 1B)
- Ces1e (carboxylesterase 1E)
- Ces1a (carboxylesterase 1A)
- Ces2f (carboxylesterase 2F)
- Vars1 (valyl-tRNA synthetase 1)
- Hibch (3-hydroxyisobutyryl-Coenzyme A hydrolase)
- Acot9 (acyl-CoA thioesterase 9)
- Acnat1 (acyl-coenzyme A amino acid N-acyltransferase 1)
- Acot2 (acyl-CoA thioesterase 2)
- Sirt2 (sirtuin 2)
- Sirt5 (sirtuin 5)
- Hdac7 (histone deacetylase 7)
- Hdac2 (histone deacetylase 2)
- Adprs (ADP-ribosylserine hydrolase)
- Desi1 (desumoylating isopeptidase 1)
- Mier2 (MIER family member 2)
- Acot3 (acyl-CoA thioesterase 3)
- Mier1 (MEIR1 treanscription regulator)
- Ndst4 (N-deacetylase/N-sulfotransferase (heparin glucosaminyl) 4)
- Ces1c (carboxylesterase 1C)
- Desi2 (desumoylating isopeptidase 2)
- Atxn3 (ataxin 3)
- Mta2 (metastasis-associated gene family, member 2)
- Lars1 (leucyl-tRNA synthetase 1)
- Ces2b (carboxyesterase 2B)
- Prorsd1 (prolyl-tRNA synthetase domain containing 1)
- Hdac11 (histone deacetylase 11)
- Dtd1 (D-tyrosyl-tRNA deacylase 1)
- Olah (oleoyl-ACP hydrolase)
- Ces1f (carboxylesterase 1F)
- Cln5 (ceroid-lipofuscinosis, neuronal 5)
- Hdac3 (histone deacetylase 3)
- Hdac10 (histone deacetylase 10)
- Iars1 (isoleucyl-tRNA synthetase 1)
- Acot12 (acyl-CoA thioesterase 12)
- Hdac1 (histone deacetylase 1)
- Amdhd2 (amidohydrolase domain containing 2)
- Clybl (citrate lyase beta like)
- Hdac4 (histone deacetylase 4)
- Vars2 (valyl-tRNA synthetase 2, mitochondrial)
- Acot10 (acyl-CoA thioesterase 10)
- Acot6 (acyl-CoA thioesterase 6)
- Hdac9 (histone deacetylase 9)
- Baat (bile acid-Coenzyme A: amino acid N-acyltransferase)
- Ces1d (carboxylesterase 1D)
